Organism: Canis lupus familiaris
Source: Gene Ontology annotations
Aspect: biological process
Evidence codes: IBA biological aspect of ancestor; IEA electronic annotation; ISS sequence or structural similarity

Genes annotated directly (3):
- MYOC (myocilin): involved in, ISS; IEA
- TRIOBP (TRIO and F-actin binding protein): involved in, IBA; IEA
- CDC42 (cell division cycle 42): involved in, ISS

Genes annotated directly: involved in, IEA (19):
- ILK (integrin linked kinase)
- CALR (calreticulin)
- ABL1 (ABL proto-oncogene 1, non-receptor tyrosine kinase)
- APOA1 (apolipoprotein A1)
- RAC3 (Rac family small GTPase 3)
- MYADM (myeloid associated differentiation marker)
- CRKL (CRK like proto-oncogene, adaptor protein)
- FERMT2 (FERM domain containing kindlin 2)
- TESK1 (testis associated actin remodelling kinase 1)
- LIMS2 (LIM zinc finger domain containing 2)
- RREB1 (ras responsive element binding protein 1)
- P4HB (prolyl 4-hydroxylase subunit beta)
- DOCK5 (dedicator of cytokinesis 5)
- GSK3A (glycogen synthase kinase 3 alpha)
- LIMS1 (LIM zinc finger domain containing 1)
- GSK3B (glycogen synthase kinase 3 beta)
- NEDD9 (neural precursor cell expressed, developmentally down-regulated 9)
- OLFM4 (olfactomedin 4)
- CARMIL1 (capping protein regulator and myosin 1 linker 1)

GO term: positive regulation of substrate adhesion-dependent cell spreading
Any process that activates or increases the frequency, rate or extent of substrate adhesion-dependent cell spreading.
Identifier: GO:1900026
Synonyms: positive regulation of cell spreading during cell substrate adhesion; positive regulation of substrate adhesion dependent cell spreading; up regulation of cell spreading during cell substrate adhesion; up regulation of substrate adhesion dependent cell spreading
Parent terms: is a positive regulation of cell-substrate adhesion; is a regulation of substrate adhesion-dependent cell spreading
Regulates: positively regulates substrate adhesion-dependent cell spreading
